Organism: Homo sapiens
Source: CellMarker 2.0
Tissue: Lymphoid tissue
Condition: Melanoma

Marker genes (1):
- PMEL (premelanosome protein): experiment (PMID 34083791)

Cell type: Cancer cell, Lymphoid tissue, Melanoma
Cell Ontology: CL:0001064
Papers: Spatial transcriptomics at subspot resolution with BayesSpace. Nature biotechnology 2021 (PMID 34083791)
